Organism: Homo sapiens
Source: Enrichr library Rummagene signatures
Set type: gene sets mined from supplementary tables of open-access papers
Resource: https://rummagene.com/

Labelled up (37):
PTPN6 BRCA1 FBXO32 CD151 HNF4A CNTF IL1RN PKD1 SREBF1 COPS5 TFAP2A NR2F1 F10 SMAD4 MSR1 PRKCZ FOS NOS1 CYP2E1 THRA LRP1 RORA APOE TCF4 NR1I3
TGM2 CYP1A1 MAPK1 NR0B2 PRKN IKZF1 FGF19 MMP3 CCKBR VIP GNRH1 CHUK

Gene set: PMC3940021-1471-2164-15-156-S3.xls-UP In Yorkshire pr-Protein
Study: PMC3940021
